# Primary immunoglobulin A nephropathy (disorder)

Organism: Homo sapiens
Source: DisGeNET, all sources
Class: Disease or Syndrome

Score below 0.1, mostly text-mined (16):
IGHA1, HLA-DRB1, ADM, CD19, ACE, ELANE, FCAR, HLA-DPB1, IL10, REN, TGFB1, VEGFA, SACM1L, CIC, MIRLET7B, MIR148B

UMLS: C3161650
